Organism: Homo sapiens
Source: Harmonizome dataset HPO Gene-Disease Associations
Set type: phenotype
Association: gene-phenotype associations by mapping disease genes to disease phenotypes
Measurement: association by data aggregation

Genes (10):
- WRN (WRN RecQ like helicase)
- SNAI2 (snail family transcriptional repressor 2)
- PEPD (peptidase D)
- PAX3 (paired box 3)
- EDN3 (endothelin 3)
- TFAP2A (transcription factor AP-2 alpha)
- MITF (melanocyte inducing transcription factor)
- KIT (KIT proto-oncogene, receptor tyrosine kinase)
- SOX10 (SRY-box transcription factor 10)
- EDNRB (endothelin receptor type B)

Set: white forelock
A triangular depigmented region of white hairs located in the anterior midline of the scalp. (Human Phenotype Ontology, HP_0002211)
Link: http://compbio.charite.de/hpoweb/showterm?id=HP:0002211
